Organism: Homo sapiens
Source: ChEA3 tissue library, osteoblast
Content: genes co-expressed with the factor in samples of this tissue

Co-expressed genes (300):
RPL3P4, RHOT1P3, EEF1A1P5, CTB-63M22.1, SNRPEP4, RPL18AP3, RP11-212D19.4, RPS26P34, RWDD4P2, RPS4XP20, PPP1R14BP3, SPTLC1P1, MTND2P9, AC104843.3, RP11-681N23.1, EEF1A1P16, RP11-713H12.1, SKINT1L, TCEA1P2, CKS1BP3, RPL36AP15, RP1-179P9.3, RP11-1012A1.4, ASNSP4, HMGN2P23,
RP11-481E4.1, RP3-507I15.1, RP11-51F16.8, AC243587.1, HMGN2P5, EVX1, HMGN2P3, SNRPFP1, GS1-184P14.2, RPL36AP39, CTD-2244C20.1, RP11-85G20.2, RP11-234A1.1, ATP5MGP2, RPS20P22, RP11-447L10.1, EEF1A1P11, AC009336.19, FAHD2P1, FRG2LP, HMGN1P19, MAPK6P2, MTND3P17, MTRF1LP2, NUS1P4,
RP3-481A17.1, MRGPRG, IGKV1OR-3, RP11-137F15.1, AC024592.12, CTB-187L3.1, RP11-67H24.1, RPL6P27, AC009502.1, MTND5P11, NPIPA7, AC005229.5, MTCO3P18, TNRC18P2, RP11-402P6.12, GNRHR2P1, ENSAP2, ZDHHC20P1, LDHAP4, RP3-437C15.1, MTATP6P1, FDX1P1, MTND4P21, RP11-15H20.2, LLNLF-176F2.1,
RP11-68I18.2, RP11-761N21.2, GAPDHP70, PTMAP5, AC079922.2, MTATP6P24, CTB-50L17.2, NPIPB3, RP11-474G23.1, GOLGA8T, RP11-231C14.4, RPS20P24, RPS16P9, SRP9P1, RPL10AP5, ILF2P2, RP11-101E5.7, AC096582.9, SNRPCP14, VDAC1P9, ZBTB8OSP2, RP11-334L9.1, EIF3IP1, GOLGA6L11P, RP11-158C21.3,
RP11-78H18.2, HMGB1P9, RP11-436H11.1, AC009302.2, RP11-288G3.3, CTC-512J14.7, NPIPB11, CTD-2369P2.12, RP11-244H3.4, ITGB1P1, RPS4XP11, JSRP1, LSM12P1, MTND2P16, RP11-166B2.1, RP11-534L6.3, RPSAP46, RP11-598P20.5, CYTIP, HNRNPA1P42, RP11-377D9.1, RPS20P2, RPL23P4, CTAGE9, RPS26P11,
RP11-104D3.2, RP11-261C10.7, TIMCCP1, RP11-430C1.2, CH17-296N19.1, MTRNR2L7, NDUFC2-KCTD14, AC022210.2, RP11-141P6.1, MTCYBP16, RPS26P15, AC104634.3, EIF4HP1, TENT5D, PRSS21, RPS26P28, MBD2, NUS1P1, RPL36AP55, HK2P1, RPL12P32, KRTAP1-5, NBEAL1, RELN, RP1-317E23.6,
ACTG1P11, ACTG1P2, TYW1, RP11-255I10.1, IGLV1-41, RP11-544O24.2, PROX1, RP11-274B21.2, RP11-193H5.2, RPS2P48, RP4-575N6.2, AC006011.4, KRT18P10, SPDYE5, MTCO1P18, RP5-854E16.2, LDHAP7, RPL23AP59, RPL36AP21, RBMX2P2, CTD-3074O7.11, RP11-76H14.2, FTH1P16, FGF7P1, AC019129.1,
RP11-507E23.1, RP11-269C4.1, RPS15AP18, PFN1P1, RP11-756P10.3, HNRNPDP1, UBQLN4P1, UBE2D3P2, RPS26P47, ATXN2, RP11-651P23.4, KRT34, BMS1P12, MTND2P28, FTH1P15, TECRP1, EEF1A1P34, PHB1P1, AC003006.7, MTND5P13, BARX1, YAP1P1, PSMC1P8, AC009487.6, SNX19P3,
NPM1P34, MTND4LP30, UQCRHL, SPDYE6, ATP6V1G2-DDX39B, HNRNPA1P52, MTND5P12, HOXA7, RPL23AP58, CTD-2014B16.2, CTD-2342I9.1, SLC7A13, EEF1A1P13, RP11-744H18.1, RP11-120B7.1, BNIP3P1, RP11-14K2.1, NPIPA5, RP11-347C12.1, AC037482.2, UBE2V1P5, RP11-417J1.3, NFIC, RP11-543B16.2, MYPN,
RP11-641D5.1, BMS1P15, RPS20P25, HCG4P5, RPL12P4, POTEKP, GAPDHP28, LDHAP5, RP5-961K14.2, RPS4XP8, LYPD6B, SPDYE1, RP11-566K11.2, NBPF7P, AC073072.7, KRTAP4-8, AC013410.1, RPL12P38, AC023283.1, RP11-665C16.9, TERF1P4, ARHGEF34P, RP11-713C19.1, HNRNPA1P57, IL7R,
CTD-2319I12.10, AC006486.9, ATP1B3P1, KB-226F1.4, HOXD4, RP11-570P14.1, FGF5, RP11-134F2.8, MTND2P29, GAPDHP23, KRTAP1-3, UBE2V1, RP4-576H24.4, C1QTNF8, KLHL2P1, CFL1P8, NPM1P5, SHANK2, DCP1B, UBAP2L, VN1R2, EIF4BP9, EEF1A1P25, GAPDHP63, AL356585.1,
AL356585.2, CNOT4, CLIC3, YBX1P10, RPL23AP64, RPL4P4, RP11-404P21.8, CTB-161M19.2, AC098614.2, SIK1, CDRT4, RPS26P6, RP11-330L19.1, PRR16, RP5-1099D15.1, RP11-307L3.2, AC072061.2, RAC2, CLIC4P3, RP11-324J13.1, MAPK1IP1L, DGKB, MTCO1P22, HRCT1, ACTG1P14

Transcription factor: NKX2-2 (NK2 homeobox 2)
